# regulation of macrophage chemotaxis (GO:0010758)

Organism: Homo sapiens
Source: miEAA, GO Annotations indirect mature

microRNAs (53):
hsa-miR-6885-3p hsa-miR-4458 hsa-miR-4500 hsa-miR-19a-3p hsa-miR-4779 hsa-miR-4464 hsa-miR-181a-5p hsa-let-7e-5p hsa-miR-548n hsa-miR-23b-3p hsa-miR-125a-5p hsa-let-7i-5p hsa-let-7f-5p hsa-miR-4695-5p hsa-miR-6808-5p hsa-miR-4433a-5p hsa-miR-4736 hsa-miR-1296-5p hsa-miR-6831-5p hsa-let-7g-5p hsa-miR-3154 hsa-let-7b-5p hsa-miR-501-5p hsa-miR-4514 hsa-miR-517a-3p
hsa-let-7d-5p hsa-miR-196b-5p hsa-miR-98-5p hsa-miR-3140-3p hsa-miR-4266 hsa-let-7a-5p hsa-miR-3665 hsa-miR-4692 hsa-miR-6893-5p hsa-miR-181c-5p hsa-let-7c-5p hsa-miR-517c-3p hsa-miR-4433b-5p hsa-miR-142-3p hsa-miR-940 hsa-miR-183-5p hsa-miR-196a-5p hsa-miR-362-5p hsa-miR-19b-3p hsa-miR-4650-3p hsa-miR-335-5p hsa-miR-181b-5p hsa-miR-4646-3p hsa-miR-4748 hsa-miR-181d-5p
hsa-miR-500b-5p hsa-miR-3927-3p hsa-miR-3919
